Organism: Homo sapiens
Source: ChEA3 tissue library, skin
Content: genes co-expressed with the factor in samples of this tissue

Co-expressed genes (299):
HOXB5, HOXB6, HOXB4, HOXB8, HOXB2, HOXC6, MEOX2, PES1P1, MYH13, PCDHA7, CTD-2269E23.3, CREBZF, MED15P1, TPTE, RP13-492C18.2, HAPLN1, RP11-335E8.1, SUCLA2P2, PCDHA3, BAGE2, RP11-299H22.3, RP11-42L13.3, EIF3FP1, NBPF5P, RP11-601H16.1,
MYH4, OR8D1, OR8D2, AC073091.2, MED15P7, OR52D1, PCDHA8, OR51I1, GS1-600G8.4, OR10D3, AKAP8P1, RP11-536C10.10, OR8G2P, ATXN3L, DNM1, OGT, OR8B2, EPHA3, OR8B6P, OR51Q1, SRSF1P1, AC000374.1, OR51I2, AC104389.31, OR51M1,
RP11-467M13.3, OR51B6, OR8G3, OR8X1P, HOXC4, OR8B8, OR51B8P, NFYAP1, POTEG, CTD-2269E23.2, OR8B4, SYTL5, RP11-275A14.1, POTEI, PPFIBP1, DUXAP9, CCDC144NL, MYH1, OR51B2, RP11-419C19.1, RP11-419C19.3, OR8B10P, SPATA31C2, ANKRD30A, OR51B3P,
OR51J1, CENPIP1, AC009310.1, SOX5, TUFMP1, HOXC8, NF1P6, PCDHA2, POTEE, SLITRK5, KHDC4, OR8C1P, RP11-702C7.1, ZFPM2, OR8G1, PMPCAP1, MZF1, RYR2, GRAMD4P2, TMPRSS5, RP11-345K9.3, RPL32P14, RP11-262H14.5, NF1P8, OR8A2P,
HERC2P2, ALK, SALL4P1, OR8B9P, GOLGA2P11, OR51A10P, RPP40P1, FOXR2, RP11-697E23.1, GTF2IP13, AL589743.1, AC136616.1, OR8B1P, TBX10, LA16C-3G11.7, LUC7L3, GOLGA8A, RP11-536C10.26, WI2-88277B6.1, COL19A1, PHF2P2, SLC6A10P, SLC5A3, ACTBL2, ANKRD18A,
FAR2P4, AC009336.19, BX004987.1, MS4A13, DCAF8, WDR27, DNM3, SLC26A2, SLC25A24P1, CCNL2, GLI4, MYSM1, EN1, STX16, AC104057.1, PHB2, GRM8, CTD-2134P3.2, OR51B5, AACSP1, RP11-378I6.2, AC104073.1, CCDC14, RP11-378I6.3, RP11-498E11.2,
AGMO, BMS1P22, HOXC5, RP11-667F9.1, LENG8, AL356585.1, AL356585.2, NTN3, EYA4, AP000769.1, AP000705.6, OR8Q1P, RP11-454P7.3, ADAM22, MORC4, SUCLG2P4, PCDHA6, DMRTA1, MELTF, RAC1P9, FAM186B, RP11-401G5.1, PLXNB3, TUBB8P1, OR51K1P,
INTS4P2, MMP16, RP11-746P2.3, FAR2P1, DPY19L3, GAMTP2, VENTXP3, HOXB7, RP11-1415C14.3, NSUN5P1, IRS2, ZNF800, OR6L2P, NBPF4, TMTC2, SPICE1, ACP6, CLPSL1, AC002075.3, SLC16A6P1, LTBP3, AHSA2P, ABCC6P1, RGPD2, PDE3A,
WWTR1, LA16C-60H5.7, SORCS1, AC000362.1, GRIA2, RP13-146A14.1, FNBP4, FP325317.1, INTS3, MC4R, ATP13A1, BICD1, ZRANB2, HOXD4, DDX17, TGFBI, INTS4P1, RP11-848G14.5, TFAP2B, GGT7, RP11-236F9.2, INTS4, OR3D1P, RHPN1, RP11-381O7.3,
RP4-789D17.4, BX072566.1, WWP2, CLIP4, POTEH, E2F6P3, OR8B3, OR51AB1P, ERO1B, BMS1P13, AC087499.5, SLC26A1, KCNV2, ITGB3, RBM12B, UHRF2, SNX18P12, CYCSP6, CCDC144BP, RBM39, PCDHA10, PCDHB6, SRGAP2, HOXB9, RP11-1023L17.2,
VN1R53P, CHRM3, COL9A3, SCG2, RP11-366M4.14, DIDO1, DOCK4, KRT8P4, SMG1P5, MOCOS, SUGP2, HGF, MTAP, RP11-124L9.2, OR8G5, RP11-460N11.2, RP11-344E13.1, RP11-574E24.3, BIRC6, POLR2J2, TNRC6A, TBC1D4, FAR2P2, OR13G1, ANKH,
PAQR6, RP11-373A6.1, RP11-91P24.3, AQP7P1, RP11-419L9.1, ZFC3H1, DPPA3P3, PRSS33, MOSMO, ZSWIM6, AL121578.5, CH17-38B12.4, NF1P7, CSPG4, AC012512.1, SLC25A24P2, PCDHB10, H2AP, RP11-42L13.2, PHACTR2P1, POTEB, GRAMD4P4, RP11-167P23.4, GRAMD1B

Transcription factor: HOXB3 (homeobox B3)
